GO term: cellular response to thyroid hormone stimulus
Species: Macaca mulatta
Database: Gene Ontology annotations
Description: A change in state or activity of a cell (in terms of movement, secretion, enzyme production, gene expression, etc.) as a result of a thyroid hormone stimulus.
Identifier: GO:0097067
Parent terms: is a cellular response to hormone stimulus; is a response to thyroid hormone
Aspect: biological process
Evidence codes: IBA biological aspect of ancestor; IEA electronic annotation

Genes annotated directly (1):
- MED1 (mediator complex subunit 1): involved in, IEA; IBA

Genes annotated directly: involved in, IEA (7):
- CTSB (cathepsin B)
- CTSH (cathepsin H)
- BRD8 (bromodomain containing 8)
- CTSL (cathepsin L)
- RDX (radixin)
- THRB (thyroid hormone receptor beta)
- CTSS (cathepsin S)
